Gene list: Theophylline
Species: Homo sapiens
Database: Harmonizome dataset DrugBank Drug Targets
Description: A dimethylxanthine having the two methyl groups located at positions 1 and 3. It is structurally similar to caffeine and is found in green and black tea. (Chemical Entities of Biological Interest Ontology, CHEBI_28177)
Link: http://www.drugbank.ca/drugs/DB00277
Set type: drug
Association: protein-drug associations by manual literature curation
Measurement: association by literature curation

Genes (18):
ADORA1, CYP2D6, ADORA2B, PDE3A, PDE4A, CYP3A4, HDAC2, PDE4B, CYP1A2, CYP2E1, CYP2C8, PDE5A, CYP1A1, ADORA2A, ADA, CYP1B1, SLC22A7, CYP2C9
